autosomal recessive distal renal tubular acidosis 3 with or without sensorineural hearing loss
Mus musculus, Rat Genome Database disease ontology annotations

A renal tubular transport disease characterized by the failure of the kidney to produce an appropriately acid urine in the presence of systemic metabolic acidosis or after acid loading, due to failure of hydrogen ion secretion or bicarbonate reabsorption in the distal nephron that has material basis in homozygous mutation in the ATP6N1B gene on chromosome 7q34.

Identifier: DOID:0061166
Synonyms: distal renal tubular acidosis 3, autosomal recessive; DRTA3; RENAL TUBULAR ACIDOSIS, DISTAL, 3, WITH OR WITHOUT SENSORINEURAL HEARING LOSS; RTADR
Parent terms: is a autosomal recessive disease; is a sensorineural hearing loss; is a Distal Renal Tubular Acidosis
Evidence codes: IMP mutant phenotype; ISO sequence orthology

Genes annotated directly (2):
- Atp6v0a4 (ATPase, H+ transporting, lysosomal V0 subunit A4): ISO from CTD; ISO from OMIM; ISO from ClinVar PMID:10973252
- Slc4a1 (solute carrier family 4 (anion exchanger), member 1): IMP PMID:17409310
